# GGAGACU

Organism: Gallus gallus
Source: miEAA, miRBase Seed family mature

microRNAs (1):
gga-miR-6696-3p
